Organism: Homo sapiens
Source: miEAA, NPInter precursor

microRNAs (1):
hsa-mir-320a

microRNA set: ARL5AP4
